Organism: Homo sapiens
Source: DisGeNET, all sources
Class: Disease or Syndrome

Score 0.3 or more (4):
- MBTPS2 (membrane bound transcription factor peptidase, site 2)
- PPARG (peroxisome proliferator activated receptor gamma)
- GJB2 (gap junction protein beta 2)
- CLDN1 (claudin 1)

Score below 0.1, mostly text-mined (4):
IL17A, KRT15, PPARA, FAR2

Disease: Scarring alopecia
UMLS: C2936846
